Nr1d2 (nuclear receptor subfamily 1, group D, member 2) (part 1 of 2)
Mus musculus, UniBind robust binding sites

Method: ChIP-seq peaks with a well-placed motif match, within 1000 bases of a transcription start site; from most of the collection's experiments

Genes with a site, most supported first (5131):
Mrpl15, Rb1cc1, ENSMUSG00000090031, Pcmtd1, ENSMUSG00000097797, ENSMUSG00000079671, Mybl1, Sgk3, Cops5, Cspp1, Arfgef1, Gm37409, Tram1, Eloc, D030040B21Rik, Gm28287, Gsta3, Rims1, ENSMUSG00000102766, Ogfrl1, Lmbrd1, Imp4, Vma22, Fam168b, Hs6st1,
Arid5a, Gm42417, Cox5b, Tmem131, Vwa3b, Inpp4a, ENSMUSG00000102231, Unc50, Coa5, Mrpl30, Mitd1, Rev1, Mir6349, Rpl31, Cnot11, ENSMUSG00000102471, Il1r1, Mrps9, Gm26352, Wdr75, Gm18303, Slc40a1, Slc39a10, Gm17767, Stat1,
Gls, Nab1, Nemp2, Ormdl1, Pms1, Gm28778, Stk17b, Ccdc150, Pgap1, Sf3b1, Mob4, Maip1, Tyw5, Sgo2a, Aox1, Bzw1, Clk1, Ppil3, Nif3l1, Ndufb3, Hycc2, Cflar, Casp8, Stradb, Trak2,
Mpp4, Als2, Sumo1, Nbeal1, Raph1, Ino80d, Ino80dos, Eef1b2, Ndufs1, ENSMUSG00000098850, Fastkd2, Mdh1b, Creb1, Mettl21a, Gm28982, Fzd5, Plekhm3, ENSMUSG00000099707, ENSMUSG00000094655, ENSMUSG00000093956, ENSMUSG00000093843, Smarcal1, Arpc2, Cnot9, Usp37,
Rnf25, Stk36, Ttll4, Cyp27a1, Cnppd1, Retreg2, Abcb6, Ankzf1, Atg9a, Tuba4a, Gmppa, Mff, ENSMUSG00000097564, Cops7b, Ngef, Neu2, Gm38365, Usp40, Ugt1a5, Spp2, Cops8, Ube2f, Ilkap, Hes6, Ift54,
Asb1, Cops9, Capn10, Gm28086, Agxt, Sned1, Mterf4, Gm28535, Pask, Ppp1r7, Septin2, Hdlbp, Sept2, Stk25, Gm28536, D2hgdh, Gin1, Gm37779, Phlpp1, Gm20753, Kdsr, ENSMUSG00000100457, Tsn, Clasp1, Rnu4atac,
ENSMUSG00000107722, Tfcp2l1, Gm3508, Inhbb, Ralb, Ptpn4, Tmem37, Dbi, 3110009E18Rik, Steap3, Actr3, Acmsd, Ccnt2, 2900009J06Rik, Rab3gap1, C4bp, Yod1, ENSMUSG00000086706, Rassf5, Pm20d1, Slc41a1, Rab29, Nucks1, Slc45a3, Klhdc8a,
Pik3c2b, Ppp1r15b, Gm26616, Snrpe, Zbed6, Zc3h11a, Optc, Tmem183a, Cyb5r1, Platr1, ENSMUSG00000101955, Kdm5b, Ube2t, Nav1, Tmem9, Inava, Camsap2, Ddx59, 9230116N13Rik, Gm37799, Nr5a2, Nek7, Cfh, Cdc73, Uchl5,
Ro60, Gm29170, Rgs2, Tpr, Odr4, Swt1, Trmt1l, Rnf2, Smg7, Gm29529, Rgs16, Rnasel, C230024C17Rik, Glul, Teddm2, Mir8114, Gm28286, Stx6, Acbd6, Gm38038, Abl2, Cryzl2, Sec16b, 4930523C07Rik, ENSMUSG00000104111,
Cacybp, 4933417C20Rik, Rc3h1, Serpinc1, Gm37729, Zbtb37, Gas5, Gm26224, Gm22357, Gm22489, Cenpl, Dars2, Prdx6, Dnm3, ENSMUSG00000066752, Vamp4, Fmo2, Kifap3, Slc19a2, Atp1b1, Adcy10, Creg1, Pou2f1, Gm26665, Tmco1,
Aldh9a1, Rxrg, Gm15852, Uap1, Gm37748, Gm6345, Nos1ap, Atf6, ENSMUSG00000053925, Dusp12, Gm26620, Nr1i3, Ndufs2, B4galt3, Usp21, Usf1, Alyref2, ENSMUSG00000091993, ENSMUSG00000094668, Ncstn, Copa, Pex19, Tagln2, Apcs, Kmo,
Adss2, Cox20, ENSMUSG00000086350, Hnrnpu, Ahctf1, Cdc42bpa, Coq8a, Psen2, Gm31728, Acbd3, H3f3a, H3f3aos, Sde2, Nvl, Cnih4, Srp9, 1700047M11Rik, Capn2, Taf1a, Mtarc1, Mtarc2, C130074G19Rik, Gm2061, Spata17, Gpatch2,
Kctd3, Smyd2, Rps6kc1, Gm37432, Ints7, Dtl, Lpgat1, Traf5, Gm26879, Hhat, A130010J15Rik, Hsd11b1, G0s2, Gm37650, 4930503O07Rik, Gm37887, Rmnd1, Dcph1, Pcmt1, Zc3h12d, Tab2, Gm48728, Samd5, Rab32, Fbxo30,
ENSMUSG00000097007, Epm2a, Ltv1, Adat2, Pex3, ENSMUSG00000019865, Vta1, Gm47710, Cited2, Heca, Ccdc28a, ENSMUSG00000096977, Perp, Map7, 4930405J17Rik, Bclaf1, ENSMUSG00000069713, Aldh8a1, Sgk1, Tbpl1, LOC139637970, Stx7, L3mbtl3, Ptprk, Gm48215,
Hint3, Rwdd1, Tspyl4, Tube1, Fam229b, Traf3ip2, Gm16364, Slc60a2b, ENSMUSG00000097890, Mfsd4b3-ps, Slc60a2a, Slc16a10, Rpf2, Smpd2, Ppil6, Cd164, ENSMUSG00000090708, Cep57l1, Sesn1, Ostm1, ENSMUSG00000111368, Mtres1, ENSMUSG00000111377, Qrsl1, Rtn4ip1,
Crybg1, ENSMUSG00000075162, Gm35028, Prep, Nus1, Asf1a, Mcm9, Man1a, Gm16998, Serinc1, Fabp7, Smpdl3a, Ranbp2, Ccdc138, Pla2g12b, Micu1, Dnajb12, Ddit4, Psap, Pcbd1, Pald1, Lrrc20, D830039M14Rik, Sar1a, ENSMUSG00000112581,
Aifm2, Ddx21, Gm47257, Ccar1, Pbld1, Mypn, Sirt1, Reep3, Jmjd1c, Nrbf2, Ado, 4930543I11Rik, Arid5b, ENSMUSG00000112793, Cabcoco1, ENSMUSG00000111941, Rhobtb1, A930033H14Rik, ENSMUSG00000052426, Ube2d1, Bcr, Adora2a, Upb1, Cabin1, Ddt,
Gstt2, Smarcb1, Mmp11, Chchd10, ENSMUSG00000082234, Pcnt, Mcm3ap, Ybey, ENSMUSG00000085468, Gm10787, Sumo3, Ube2g2, Pwp2, Trappc10, Agpat3, Gm47992, Rrp1, Pdxk, Hacl2, Tpgs1, Cdc34, Bsg, Gm25794, Polrmt, Rnf126,
Elane, Arid3a, ENSMUSG00000095615, Sbno2, Stk11, Midn, Cirbp, Ndufs7, Dazap1, Mbd3, Uqcr11, ENSMUSG00000089228, Abhd17a, Gm29093, Csnk1g2, Mob3a, Izumo4, Sf3a2, Plekhj1, Oaz1, Sppl2b, Lsm7, Tmprss9, Timm13, Gadd45b,
Sgta, Map2k2, Eef2, Dapk3, Cactin, Hmg20b, Fzr1, Dohh, Ncln, Gna11, Tle5, BC025920, Uqcc6, Slc41a2, Nopchap1, Washc4, Tcp11l2, ENSMUSG00000089451, Ric8b, Fhl4, Tmem263, 1810014B01Rik, Gm16271, 1700113H08Rik, Igf1,
Nup37, Parpbp, Arl1, Gm4925, Nr1h4, Scyl2, 1500026H17Rik, Slc25a3, Cdk17, Hal, Gm18391, Nr2c1, Ndufa12, Tmcc3, Cradd, 2310039L15Rik, Socs2, 5730420D15Rik, Ube2n, Gm47719, Gm47718, Eea1, Atp2b1, Poc1b, Galnt4,
Gm48768, ENSMUSG00000111923, Gm34921, Ccdc59, Mettl25, Acss3, Ppp1r12a, Osbpl8, ENSMUSG00000112246, Gm30262, Krr1, Atxn7l3b, ENSMUSG00000097185, Rab21, ENSMUSG00000112301, Kcnmb4, Kcnmb4os2, Cnot2, Gm31593, Yeats4, Gm48772, Cpsf6, Mdm2, Nup107, Cand1,
Helb, Tmbim4, Lemd3, Gm48435, Gns, ENSMUSG00000112539, Tbk1, Xpot, Gm36041, Ppm1h, Mir8104, Mirlet7i, ENSMUSG00000112237, Gm47837, Atp23, Tsfm, Gm23664, Mbd6, ENSMUSG00000092593, Mars1, ENSMUSG00000098057, Gli1, R3hdm2, Rdh1, Rdh16f1,
Rdh9, Rdh16, Rdh7, Naca, Ptges3, Atp5f1b, ENSMUSG00000111947, Rbms2, Apon, Apof, Coq10a, Gm26347, Smarcc2, Mir8105, Rpl41, Pa2g4, Dgka, Pym1, Dnajc14, ENSMUSG00000097691, Patz1, Limk2, Morc2a, Tug1, Tcn2,
Pes1, Sec14l4, Mtfp1, Sf3a1, Ccdc157, Ascc2, Nipsnap1, Znrf3, Xbp1, Ccdc117, Mrps24, Urgcp, Ube2d-ps, Dbnl, Polm, Gck, Gm11967, Ddx56, Tmed4, Ogdh, Zmiz2, Snora9, Snhg15, Ccdc201, Hus1,
Gm11992, Sun3, Ddc, Cobl, Sec61g, Egfr, Ppp3r1, Pno1, Dnaaf10, Meis1, Actr2, Rab1a, Slc1a4, Sertad2, Aftph, Wdpcp, Mdh1, Tmem17, B3gnt2, ENSMUSG00000092626, ENSMUSG00000088010, Usp34, Ahsa2, 1700030C12Rik, Gm47279,
Pus10, Pex13, Rel, ENSMUSG00000032985, Fancl, Vrk2, ENSMUSG00000068314, Pnpt1, Ppp4r3b, ENSMUSG00000086725, Cfap36, Prorsd1, ENSMUSG00000085165, Mtif2, ENSMUSG00000085772, Npm1, Spdl1, Mir103-1, Nudcd2, Hmmr, Pwwp2a, Ublcp1, Lsm11, Thg1l, Zfp62,
Mgat1, Mapk9, Rnf130, Tbc1d9b, Maml1, Rufy1, Zfp354a, Clk4, Msantd5l, Col23a1, Phykpl, Hnrnpab, Nhp2, Ube2b, Gm12204, Cdkl3, Ppp2ca, ENSMUSG00000093006, Skp1, 9530068E07Rik, Leap2, Uqcrq, Rad50, Mir7671, Carinh,
Slc22a4, Atox1, Galnt10, Gm12249, Larp1, Cnot8, Zfp672, ENSMUSG00000087347, 2810021J22Rik, Zfp39, ENSMUSG00000086063, Rnf187, Iba57, Guk1, 2310033P09Rik, ENSMUSG00000072898, Zkscan17, 4933439C10Rik, Flcn, ENSMUSG00000087249, Med9, Med9os, Pemt, 4930412M03Rik, Mir5100,
Top3a, Smcr8, Tmem11, Natd1, Map2k3, Map2k3os, Slc47a1, Gm45605, Prpsap2, Ulk2, Zswim7, Ttc19, Ncor1, Cenpv, Ubb, ENSMUSG00000087120, Trpv2, Snord49b, Snord49a, 2410006H16Rik, Lrrc75a, Mmgt2, Zkscan6, Tmem220, Stx8,
Ndel1, Borcs6, ENSMUSG00000072809, Vamp2, Per1, Cntrob, Trappc1, Kdm6bos, Wrap53, Trp53, Plscr3, Txndc17, 4933427D14Rik, Gm57849, Med31, 4930563E22Rik, Slc13a5, ENSMUSG00000086951, Xaf1, Ube2g1, Cluh, Pafah1b1, Mettl16, Mnt, Mir6926,
Hic1, Ovca2, Dph1, Rtn4rl1, Rpa1, Smyd4, Rilp, Glod4, Mrm3, Gosr1, Nsrp1, Mir423, Coro6, Abhd15, Myo18a, Dhrs13, Dhrs13os, Flot2, Fam222b, Traf4, Nek8, Tlcd1, Mir7653, Nlk, Ccnq,
Lyrm9, Wsb1, Rab11fip4os2, ENSMUSG00000084969, Atad5, Adap2, 5730455P16Rik, Tmem98, ENSMUSG00000109297, Cct6b, Zfp830, Lig3, Gm11423, Rffl, Nle1, Pex12, Ap2b1, Rasl10b, Taf15, Ccl9, Heatr6, Ddx52, Synrg, Tada2a, Aatf,
Ggnbp2, Znhit3, Chct1, Bcas3os2, Brip1, Brip1os, Ints2, Med13, Rnft1, Vmp1, Ptrh2, Dhx40, Mmd, Cox11, Stxbp4, Tob1, Ankrd40cl, Luc7l3, Ankrd40, Abcc3, Acsf2, Phb1, Phospho1, Snf8, Ube2z,
Hoxb5, Copz2, Mir152, Pnpo, Sp2, Osbpl7, Gm11574, Kpnb1, Mrpl45, Arhgap23, Srcin1, Epop, Cisd3, Pip4k2b, Mir8102, Cwc25, Snora21, Rpl23, Lasp1, Stard3, 1700003D09Rik, Grb7, Med24, Nr1d1, Msl1,
Wipf2, Cdc6, ENSMUSG00000064491, Igfbp4, Krt10, P3h4, Acly, Dnajc7, Nkiras2, Dhx58, Ghdc, Stat5b, Coa3, Cntd1, Becn1, Gm11618, G6pc1, Gm52986, Rundc1, Gm27029, Ptges3l, Rpl27, Rnd2, Nbr1, Rdm1,
ENSMUSG00000065767, Dhx8, 4930417O22Rik, Dusp3, Cfap97d1, Nags, ENSMUSG00000087339, G6pc3, Atxn7l3, Ubtf, Rundc3a, Slc25a39, Fam171a2, Ccdc43, ENSMUSG00000086162, Kif18b, Dcakd, Hexim2, Map3k14, ENSMUSG00000078635, Gosr2, C130046K22Rik, Nsf, Arf2, Kansl1,
Cdc27, Myl4, Mettl2, Tlk2, ENSMUSG00000099681, Cyb561, Gm9910, Smarcd2, Snord104, Gm22711, ENSMUSG00000105884, Tex2, Cep95, Ddx5, Smurf2, ENSMUSG00000099125, Bptf, Nol11, Apoh, Axin2, ENSMUSG00000099630, Arsg, Wipi1, Abca8b, Abca6,
Mrpl58, Kctd2, Atp5pd, Mir3968, Armc7, Jpt1, Sumo2, Mif4gd, Slc25a19, Tmem94, Unk, Trim65, Mrpl38, Acox1, Ten1, Srp68, Exoc7, Ubald2, St6galnac2, Jmjd6, Mettl23, Srsf2, Sec14l1, Syngr2, Gm20708,
Socs3, Cyth1, Cbx2, ENSMUSG00000085548, Gm11752, Gaa, Eif4a3, Mir1932, Endov, A930037H05Rik, Cep131, Faap100, Tspan10, Gcgr, Mcrip1, Alyref, Anapc11, Pcyt2, Sirt7, Mir6936, Mafg, Notum, ENSMUSG00000053613, Cenpx, Lrrc45,
Gps1, Rfng, Fasn, Gm11773, Ccdc57, Cybc1, Narf, Fn3krp, Tbcd, Qtgal, Metrnl, Rab10os, Rab10, Dnmt3a, Wdcp, Atad2b, Gm48633, ENSMUSG00000111889, Gm48076, Laptm4a, Ttc32, Nbas, Lpin1, Gm36495, Gm49326,
Rnf144a, Mir6538, ENSMUSG00000113616, Adi1, Sh3yl1, Acp1, Dld, Hbp1, Gm18726, Nampt, Gm19056, Gm18622, Sypl1, 4933406C10Rik, Atxn7l1, Snx13, Crppa, ENSMUSG00000091007, Agmo, Gm18939, Arl4a, Arl4aos, Gm47375, Dnajb9, Mir5627,
Scfd1, Hectd1, Egln3, Psma6, Nfkbia, Slc25a21, Mipol1, Prps1l3, Mia2, Rpl21-ps3, Fbxo33, Klhl28, Togaram1, Lrr1, Mgat2, Rpl36al, 9330151L19Rik, Gm49383, Dnaaf2, Klhdc2, Arf6, ENSMUSG00000052673, Vcpkmt, Cdkl1, ENSMUSG00000020992,
Atl1, Map4k5, Gm6316, Sav1, ENSMUSG00000089153, Pygl, Gm46355, Arid4a, 3110056K07Rik, Tomm20l, Timm9, 2700049A03Rik, 4930404H11Rik, Daam1, ENSMUSG00000113143, Dhrs7l, Dhrs7, Mnat1, Trmt5, Slc38a6, D830013O20Rik, Syne2, Mthfd1, Gm47525, Fut8,
ENSMUSG00000112150, Gphn, Gm48226, Pals1, Atp6v1d, Eif2s1, 9230116L04Rik, Rad51b, Zfyve26, Zfp36l1, ENSMUSG00000112545, ENSMUSG00000097729, Susd6, Gm47941, Smoc1, S2bpcox16, Synj2bp, Gm17191, ENSMUSG00000091947, Med6, Zfyve1, Acot4, ENSMUSG00000113475, Acot3, Gm40474,
Mideas, Ptgr2, Zfp410, Gm47484, Fam161b, Coq6, Entpd5, Aldh6a1, Lin52, Abcd4, Isca2, Npc2, Ltbp2, Acyp1, Zc2hc1c, Nek9, Tmed10, Gm47819, Fos, Jdp2, Gm47863, ENSMUSG00000098423, Gm8504, Angel1, Cipc,
Gstz1, Pomt2, Gm6566, Slirp, ENSMUSG00000079036, Snw1, Adck1, Gm5655, Gtf2a1, Zc3h14, Efcab11, Tdp1, Nrde2, Ttc7b, Dglucy, Gm48771, Ppp4r3a, D130020L05Rik, Tc2n, Trip11, ENSMUSG00000093579, Cpsf2, Ndufb1, Golga5, Mir1936,
Itpk1, Lyset, Moap1, Ubr7, Gm20604, Gon7, Gm28051, Btbd7, Ifi27, Serpina6, Serpina11, Clmn, Syne3, Gskip, Slc25a47, Gm34667, Ppp2r5c, Gm19605, Wdr20, Tecpr2, Cinp, Ankrd9, Cdc42bpb, Tnfaip2, Eif5,
Trmt61a, Coa8, Bag5, Gm15996, Klc1, Ppp1r13b, Mir203, Adss1, ENSMUSG00000103898, Brf1, 9230104M06Rik, Zfp386, Dync2i1, Esyt2, Ncapg2, D430020J02Rik, Sp4, Tasor2, Akr1e1, ENSMUSG00000094772, Wdr37, Gm48374, Dip2c, Mtr, Gm30239,
Ero1b, Tbce, Psma2, Mrpl32, AW209491, Rala, ENSMUSG00000113528, Yae1d1, Gm48778, Trim27, Zscan12, Zscan26, Zkscan4, Zkscan8, Vmn1r222, ENSMUSG00000113440, H4c8, Gm11335, H3c6, H4c4, H1f4, Gm11338, Slc17a2, Gmnn, Acot13,
Tdp2, Gm11365, Exoc2, ENSMUSG00000056257, Wrnip1, Nqo2, Tubb2a, Fam50b, Eci2, Cdyl, Rpp40, Gm48746, Gm48763, Gm26395, ENSMUSG00000114732, Rreb1, Ssr1, Riok1, Cage1, ENSMUSG00000114525, ENSMUSG00000114866, Eef1e1, Gm47352, Gcnt2, Pak1ip1,
A730081D07Rik, Tmem14c, Rps17-ps1, ENSMUSG00000114247, Smim13, Tmem170b, Hivep1, Gfod1, Nol7, Gm47683, Mcur1, Gm33195, Dtnbp1, 5033430I15Rik, Atxn1, Nup153, Nhlrc1, Tpmt, Kdm1b, Gm48581, Fam120a, Card19, Ippk, Spin1, Cks2,
Gadd45g, Gm37872, ENSMUSG00000113399, Auh, Nfil3, ENSMUSG00000089341, Arl10, Higd2a, Nop16, Faf2, Rnf44, Fgfr4, Rab24, F12, Grk6, Ddx41, ENSMUSG00000114633, Fam193b, Caml, Txndc15, Pcbd2, Macroh2a1, Slc25a48, Hnrnpa0, Idnk,
Gm48295, Ubqln1, Hnrnpk, Rmi1, Fbp2, Gm47603, Fancc, Ptch1, Slc35d2, Cdc14b, Ctsl, ENSMUSG00000110393, Ptdss1, Mterf3, Gm17039, Gm28044, Zfp953, Zfp874a, Gm38307, Zfp87, Gm26965, Srd5a1, Nsun2, Med10, Ice1,
Ndufs6, Mrpl36, Trip13, Brd9, Pdcd6, Zfp72, ENSMUSG00000112964, Erap1, Ell2, ENSMUSG00000114125, Rfesd, Arsk, Skic3, Arb2a, Lysmd3, Cetn3, ENSMUSG00000097793, Ccnh, Acot12, 4833422C13Rik, Zcchc9, Zfyve16, Mtx3, Tent2, Homer1,
Bhmt, AW495222, Arsb, Gm47210, Ap3b1, Gm9776, Tbca, Wdr41, F2r, ENSMUSG00000114425, Tmem171, Fcho2, Tnpo1, Ocln, Slc30a5, Gm2534, Pik3r1, Srek1, Nln, Sgtb, Ppwd1, Cenpk, Cwc27, Srek1ip1, ENSMUSG00000042590,
Kif2a, 3830408C21Rik, Smim15, Pde4d, Mier3, Gm15324, Il6st, Slc38a9, Plpp1, Mtrex, Dhx29, Ccno, Arl15, Ndufs4, ENSMUSG00000093072, Mocs2, Itga1, Gm49395, Mrps30, ENSMUSG00000097411, Paip1, Tmem267, 3110070M22Rik, 1700074H08Rik, Nim1k,
ENSMUSG00000114369, Pxk, Pdhb, Kctd6, Acox2, Ptprg, Cep15, Gm49355, Gm48857, Ngly1, Oxsm, Thrb, Nr1d2, Rpl15, Nkiras1, Ecd, Fam149b, Ppp3cb, 1810062O18Rik, Chchd1, ENSMUSG00000097577, Ndst2, Vcl, Adk, Vdac2,
Comtd1, A430057M04Rik, Gm32307, Gm18578, Dennd6a, Arf4, ENSMUSG00000090861, Appl1, ENSMUSG00000114349, Tasor, Dcp1a, Sfmbt1, Itih3, Nek4, Nisch, Bap1, Phf7, Capn7, Eaf1, Mettl6, Hacl1, Btd, Gm49387, Dph3, Oxnad1,
Ncoa4, ENSMUSG00000115523, Mapk8, Glud1, Shld2, Ldb3, Gm49024, Gm49032, Gm49034, Ccser2, Ghitm, Mbl1, Ero1a, Gnpnat1, Gm15601, Cgrrf1, ENSMUSG00000061510, ENSMUSG00000115100, Samd4, Gm18811, Wdhd1, Socs4, Gm49150, Fbxo34, Atg14,
Ktn1, Tmem260, Naa30, Ttc5, Rnase4, Ang, Mettl17, Ndrg2, Gm49076, Zfp219, Gm49086, Chd8, Gm43766, Tox4, Rab2b, Oxa1l, ENSMUSG00000096030, Ajuba, Psmb5, Acin1, Bcl2l2, Gm20521, Ngdn, Gm23596, Dhrs4,
Dcaf11, ENSMUSG00000053588, Psme1, Mdp1, Tinf2, Gm49067, Tgm1, Cideb, Cpap, Gm16573, Zmym2, Gjb2, Ift88, Xpo4, Zdhhc20, Micu2, ENSMUSG00000097303, Fgf9, Rcbtb1, Cdadc1, Mtmr6, Ebpl, Kpna3, Spryd7, Trim13,
Dleu2, ENSMUSG00000102151, Rnaseh2b, Wdfy2, Mir8098, Gata4, Sox7, Ccdc25, Clu, Gulo, Ephx2, Chrna2, ENSMUSG00000057913, Ppp2r2a, Dock5, Chmp7, Rhobtb2, ENSMUSG00000114446, Ccar2, Sorbs3, Gm49417, Ppp3cc, Polr3d, Mir320, Nudt18,
Fhip2b, Itm2b, Med4, Lrch1, Cpb2, Zc3h13, Tpt1, Gm4285, Tsc22d1, 1700108F19Rik, Akap11, Kbtbd7, Cnmd, Tdrd3, Gm41231, Tbc1d4, Commd6, ENSMUSG00000088971, Mir5130, Kctd12, Cln5, Fbxl3, Mycbp2, Rap2a, Ipo5,
Gm33299, Dock9, Pcca, Tmtc4, Selenop, Rimoc1, Gm2093, C6, Rpl37, Dab2, C9, Osmr, Lifr, Wdr70, Nup155, Nadk2, Ugt3a2, Ugt3a1, Prlr, Agxt2, Rai14, 4930556M19Rik, Amacr, Tars1, Sub1,
Gm48996, Otulin, Trio, Ankrd33b, Gm49300, Cct5, Atpsckmt, Sdc2, Gm49091, Matn2, Rpl30, ENSMUSG00000115685, Vps13b, Cox6c, ENSMUSG00000115715, Ankrd46, Zfp706, Gm26766, Ncald, Gm24833, Klf10, Azin1, Gm49077, Atp6v1c1, Oxr1,
ENSMUSG00000097232, Eif3e, Eif3h, Utp23, Deptor, ENSMUSG00000115200, Ntaq1, Fbxo32, Gm15943, Tmem65, Tyw2, Rnf139, Gm49356, Zfp572, Trib1, A1bg, Myc, ENSMUSG00000098308, Phf20l1, Khdrbs3, Trappc9, Ptp4a3, 4933427E11Rik, Jrk, Them6,
Gm17189, Ly6g2, Gm3454, ENSMUSG00000102028, 9030619P08Rik, Naprt, Pycr3, Zfp707, ENSMUSG00000116120, Puf60, Parp10, Oplah, Exosc4, Cyc1, Sharpin, Maf1, Hsf1, Bop1, Cpsf1, Slc39a4, C030006K11Rik, Arhgap39, Rpl8, 1110038F14Rik, Rbfox2,
ENSMUSG00000116413, Gm49410, Eif3d, Gm26329, Tst, Mpst, Tmprss6, Card10, Gga1, ENSMUSG00000116287, ENSMUSG00000092494, Pla2g6, Tmem184b, Cby1, Fam227a, Gtpbp1, Tab1, Atf4, Adsl, Slc25a17, Xpnpep3, St13, Rangap1, Tef, Gm17597,
Aco2, Phf5a, Xrcc6, Desi1, Smdt1, Naga, Ndufa6, Cyp2d22, Cyp2d10, ENSMUSG00000098722, Gm19267, Gm49421, Gm49419, Cyp2d9, ENSMUSG00000099086, ENSMUSG00000098867, ENSMUSG00000118516, Cyp2d38-ps, Cyp2d40, Serhl, ENSMUSG00000075511, Pacsin2, Tspo, Pnpla3, Mir6392,
Gm49539, Mirlet7c-2, Ttc38, Trmu, Gm49548, Gramd4, Tbc1d22a, Creld2, Alg12, Pim3, Tubgcp6, Plxnb2, Sbf1, Tymp, Mapk8ip2, Arsa, Rabl2, Zcrb1, Pphln1, Prickle1, Pus7l, Irak4, Ano6, ENSMUSG00000097643, Slc38a2,
Gm38144, Rapgef3, Tmem106c, Pfkm, Senp1, ENSMUSG00000097150, Cacnb3, Ddx23, Rnd1, Fkbp11, Prkag1, Spats2, Fmnl3, Tmbim6, Cox14, Gm16537, Lima1, Gm49494, Gm49495, Atf1, Slc11a2, Gm5475, Letmd1, ENSMUSG00000097827, Tfcp2,
Fignl2, Gm49499, Krt18, Tns2, Spryd3, Soat2, Rarg, Slc61a1, Espl1, Gm49479, Myg1, Prr13, Pcbp2, Atp5mc2, Mir688, D930007P13Rik, Cbx5, Hnrnpa1, Zfp385a, Zfp263, Naa60, Gm20695, Trap1, Pam16, Vasn,
Coro7, Dnaja3, Mgrn1, Nudt16l1, Gm16861, Anks3, Dnaaf8, Rogdi, Alg1, Nubp1, Clec16a, Socs1, Rmi2, Litaf, Zc3h7a, Cpped1, Mrtfb, Rrn3, Marf1, Mir484, Mzt2, Cebpd, Dnm1l, ENSMUSG00000089861, Fgd4,
Top3b, Hic2, Gm49573, Tmem191, Serpind1, Crkl, Eif2b5, Eif4g1, Polr2h, Magef1, Vps8, Map3k13, Etv5, Ahsg, Hrg, Kng2, Kng1, C730014E05Rik, St6gal1, BC106179, Bcl6, Gm37419, Gm31583, Lpp, Ccdc50,
Opa1, 4632428C04Rik, Cpn2, Lsg1, Fam43a, ENSMUSG00000116570, Bdh1, Pigz, Gm49731, Pak2, Pigx, Cep19, Wdr53, Fbxo45, Rnf168, Dynlt2b, Tnk2, Fyttd1, Rubcn, Lrch3, Lmln, Osbpl11, Zfp148, 1700007L15Rik, Itgb5,
Hacd2, ENSMUSG00000116840, Parp9, Dtx3l, Gm23080, Iqcb1, Eaf2, Hgd, Adprh, ENSMUSG00000097576, Timmdc1, Ccdc191, Qtrt2, Spice1, Atg3, Slc35a5, Abhd10, Plcxd2, Nectin3, Cd47, Rpl24, Gm28037, Zbtb11, Pcnp, Trmt10c,
Senp7, Tomm70a, Tbc1d23, St3gal6, Cpox, Crybg3, Nsun3, 4930453N24Rik, Gbe1, Gabpa, Atp5pf, Hemk2, Ltn1, Rwdd2b, Usp16, Cct8, B130034C11Rik, Bach1, Sod1, Scaf4, Eva1c, Cfap298, ENSMUSG00000116607, Olig2, Ifnar2,
Il10rb, Ifnar1, Dnajc28, Son, Gart, Atp5po, ENSMUSG00000087190, Rcan1, ENSMUSG00000116964, Morc3, ENSMUSG00000116927, Igsf5, Gm49948, Ripk4, Gm49797, Gm41517, Synj2, Serac1, Gtf2h5, Mpc1, Gm16168, Map3k4, 4732491K20Rik, Acat2, Afdn,
Fam120b, Prdm9, Gm5165, Riok2, Gm53028, Lnpep, Ppp2r1a, Gm49761, Zfp160, Zfp52, Zfp948, Zfp760, Zfp229, Zfp994, Zfp213, Zfp13, Tnfrsf12a, Srrm2, ENSMUSG00000117488, Kctd5, Atp6v0c, Tedc2, Ccnf, Abca3, Abca17,
Eci1, Pgp, Mlst8, Traf7, Snord60, Rab26os, Pkd1, Nherf2, Zfp598, Noxo1, Gfer, Tbl3, Ndufb10, Meiob, Hagh, Fahd1, Igfals, Spsb3, Nubp2, Nme3, Clcn7, Tsr3, Gnptg, Lmf1, Ciao3,
Capn15, 1700022N22Rik, Pgap6, Fam234a, Gm16580, Dusp1, Ergic1, Bnip1, Gm17382, Phf1, Lemd2, Srsf3, Gm16196, BC004004, Mtch1, Pim1, Gm26885, Rnf8, ENSMUSG00000098374, ENSMUSG00000117376, Cmtr1, Gm50245, Glo1, Gm15318, Rsph1,
Wdr4, Gm50103, Cbs, 2310015A16Rik, Hsf2bp, Rrp1b, Pdxk-ps, ENSMUSG00000097305, Brd4, Gm26549, Akap8, Wiz, ENSMUSG00000084600, Pglyrp2, Cyp4f15, Zfp799, Cyp4f14, Zfp563, Zfp81, Zfp101, ENSMUSG00000118642, Enpp4, Aars2, Slc35b2, Slc29a1,
F630040K05Rik, Gm41584, Vegfa, Polr1c, Yipf3, Abcc10, Slc22a7, Ttbk1, Dnph1, Srf, Rrp36, Ppp2r5d, Gnmt, Pex39, Ubr2, Mrps10, Taf8, Tfeb, Kat2b, Mpnd, Sh3gl1, Ubxn6, Hdgfl2, Plin4, Plin5,
ENSMUSG00000106418, Mydgf, Fem1a, Ticam1, Uhrf1, Safb2, Safb, Ranbp3, Ndufa11, Vmac, Rfx2, Clpp, Alkbh7, Gtf2f1, ENSMUSG00000109739, Crb3, Slc25a23, C3, Nudt12, Pja2, Vapa, Ppp4r1, Twsg1, Washc1, Rab12,
Dlgap1, Gm20703, Tgif1, Myl12b, Spdyaos, Wdr43, ENSMUSG00000117637, Ypel5, Lclat1, Xdh, Spast, Birc6, Fam98a, Fez2, Strn, Heatr5b, Gpatch11, Cebpzos, Cebpz, Ndufaf7, Rmdn2, Atl2, Galm, Srsf7, Ttc39d,
Gemin6, Dhx57, Morn2, Sos1, Haao, ENSMUSG00000117446, Gm19696, Zfp36l2, Lrpprc, Gm30117, 2010106C02Rik, Socs5, Ttc7, 4833418N02Rik, Calm2, Msh2, Msh6, Crem, Gm6225, Jcad, Kif5b, ENSMUSG00000117519, Epc1, Mir1893, Gm28529,
Gm7523, Colec12, Esco1, Gm15956, Npc1, ENSMUSG00000117573, Cabyr, Osbpl1a, Gm49970, Ss18, Taf4b, Kctd1, Dsc2, ENSMUSG00000117627, Dsg2, Ttr, Gm16090, Trappc8, Rnf125, Zfp397, Zfp35, Ino80c, Tpgs2, AW554918, Slc25a46,
ENSMUSG00000092124, Sft2d3, Lims2, Iws1, Proc, Gypc, Nrep, Gm10549, Pkd2l2, Fam53c, Egr1, Etf1, Hspa9, Ctnna1, Snhg4, Paip2, Gm50163, Slc23a1, Pura, Cystm1, Hbegf, Slc35a4, Apbb3, Diaph1, Gnpda1,
Fgf1, Dcp2, ENSMUSG00000046487, Tmed7, Eif1a, Dtwd2, Gm16283, Hsd17b4, Cd63-ps, Srfbp1, Snx2, Cep120, Csnk1g3, Gramd2b, Phax, Aldh7a1, Marchf3, C330018D20Rik, Prrc1, Isoc1, Ndst1, Rps14, Csnk1a1, Mir145a, Fbxo38,
Spink10, Napg, Fech, Nars1, Atp8b1, Nedd4l, Malt1, Lman1, Seh1l, Gm26910, Rnmt, Mims1, Tcf4, 4930503L19Rik, Stard6, Mbd2, Cxxc1, Acaa2, ENSMUSG00000088689, Gm23119, BC031181, Gm50313, Ier3ip1, ENSMUSG00000117732, Haus1,
Atp5f1a, Hsbp1l1, Slc66a2, Zfp236, Gm10524, Ptgr3, Gm37216, ENSMUSG00000089744, Timm21, Fbxo15, Mrpl21, Ighmbp2, Ppp6r3, Lrp5, 1810055G02Rik, Chka, Tcirg1, Ndufs8, Aldh3b1, Acy3, Ndufv1, Ssh3, 2010003K11Rik, Pcx, Ccs,
Ccdc87, Ctsf, Mrpl11, Mus81, Znrd2, Gm50387, Scyl1, Malat1, Slc25a45, Dpf2, Gm42067, Syvn1, Tm7sf2, Arl2, Atg2a, Ehd1, Gm14963, Sf1, ENSMUSG00000079467, Rasgrp2, Prdx5, Gpr137, Bad, Nudt22, Trpt1,
Stip1, Macrod1, Otub1, Cox8a, Mark2, Rtn3, Slc22a26, Nxf1, Bscl2, Ubxn1, Uqcc3, Ints5, Ganab, Eml3, Rom1, Eef1g, Rab3il1, Fads2, Myrf, Ddb1, Tkfc, Vps37c, Mrpl16, ENSMUSG00000086213, Zfp91,
Lpxn, Gm44505, Gnaq, ENSMUSG00000117699, Vps13a, ENSMUSG00000046388, ENSMUSG00000053279, C730002L08Rik, Tmc1, Zfand5, Gda, 1110059E24Rik, Abhd17b, Gm50136, Ptar1, Tjp2, Pabir1, Dock8, Rfx3, Cdc37l1, Mir101b, Plgrkt, Ermp1, Ranbp6, Uhrf2,
Cstf2t, A1cf, Asah2, Sgms1, Sgms1os1, Minpp1, Gm54639, ENSMUSG00000118168, Papss2, Fas, ENSMUSG00000098670, Gm50257, Gm50116, Pank1, ENSMUSG00000117990, Hectd2, Ppp1r3c, Btaf1, Cpeb3, Kif11, Exoc6, Slc35g1, Cyp2c70, ENSMUSG00000114796, Zfp518a,
Mir8092, Frat1, Rrp12, Pgam1, Mms19, Ubtd1, Ankrd2, Marveld1, R3hcc1l, Pyroxd2, Hps1, Gm16244, Got1, Cutc, Cox15, Cpn1, Erlin1, Chuk, Cwf19l1, Bloc1s2, Ndufb8, Hif1an, Slf2, Sema4g, Mrpl43,
Twnk, Lzts2, Btrc, ENSMUSG00000114673, Poll, Dpcd, Oga, Armh3, 4930505N22Rik, Hps6, Ldb1, Nfkb2, Fbxl15, Cuedc2, Slc68a1, Cyp17a1, Taf5, Pdcd11, Atp5mk, Sh3pxd2a, Shoc2, Bbip1, Zdhhc6, Vti1a, Tcf7l2,
Habp2, Casp7, Vwa2, Trub1, Gfra1, Prlhr, Cacul1, ENSMUSG00000095530, ENSMUSG00000105118, Eif3a, Phyh, Optn, Camk1d, Nudt5, Cdc123, Sec61a2, ENSMUSG00000085818, Upf2, A230108P19Rik, Echdc3, Usp6nl, ENSMUSG00000118578, Taf3, ENSMUSG00000103570, Atp5f1c,
Kin, Mir297a-4, Mir466l, Mir669i, ENSMUSG00000080686, Gm37851, Pfkfb3, Gm37975, Il15ra, Pter, Hacd1, Stam, Stamos, Arl5b, Nsun6, ENSMUSG00000086340, Mir7655, Mllt10, Msrb2, Otud1, Enkur, Thnsl1, Pdss1, ENSMUSG00000069136, Acbd5,
Ehmt1, Nsmf, ENSMUSG00000092845, Entpd8, Nelfb, Ndor1, Tmem203, Tprn, Anapc2, Ssna1, Man1b1, Uap1l1, Paxx, C8g, Fbxw5, Edf1, Fcna, Nacc2, Tmem250, Dnlz, ENSMUSG00000086779, Pmpca, Entr1, Sec16a, 0610009E02Rik,
Snora17, Snhg7os, Surf6, Surf4, Stkld1, Rexo4, Sardh, Vav2, Brd3os, Wdr5, Mrps2, Gtf3c5, Setx, Coq4, Trub2, Odf2, Gle1, Sptan1, Pkn3, Zdhhc12, Tbc1d13, Phyhd1, Nup188, Dolk, Gm16323,
Tor1a, BC005624, Usp20, Gpr107, D330023K18Rik, Abl1, Gm13427, LOC139307843, Pomt1, ENSMUSG00000086216, Uck1, Ciz1, Lcn2, Slc25a25, Eeig1, Dpm2, St6galnac6, Tor2a, Lrsam1, Rpl12, Pbx3, Mapkap1, Hspa5, Rabepk, Ttll11
